# hsa-miR-3934

Organism: Homo sapiens
Source: Harmonizome dataset TargetScan Predicted Nonconserved microRNA Targets
Set type: microRNA
Association: target gene-microRNA associations predicted using nonconserved miRNA seed sequences
Measurement: association by computational motif search

Genes (561):
ZNF106, CH25H, TRIM5, RTCA, GPC5, ADK, ZDHHC16, IGSF23, MMAA, LMNTD2, POMP, FRMD4A, IFIT2, RNASE1, ANKRD20A4P, ANKRD20A1, CTAGE9, PLS3, MCMBP, MAML2, RBM28, ZNF750, ASH2L, ZMAT1, C2orf81,
CYP4Z1, TREM2, FBXW8, PPCS, BAZ1B, ANKRD20A2P, ZNF552, CDKL4, PLK4, PTCD3, SNAPC4, C8A, WDR20, MB, DCLRE1C, HDAC3, YTHDC1, ASPH, FOXO3, TPH1, POLR1D, GFOD1, ECPAS, PTP4A1, ABCA4,
ITPKB, ANKRD20A3P, SETX, DHX33, GPX1, THEMIS2, ZNF569, SPAG17, PEG3, CPPED1, BNIPL, IGFBP5, CTDP1, MAGI1, ZNF490, SPON1, SASS6, ESRP1, ASXL3, CDH6, PTPN4, PMP2, NUP88, DPM2, BET1L,
MEX3B, GLE1, RMP64, SCN3B, OR2H1, CEP350, WARS2, GJA4, AK1, SCGB3A1, NXPH1, SDHAF3, DACT1, CD1A, LYVE1, VSIG10, TPM1, ATP1B3, SLC7A6, GFI1, FSCN3, PHF14, TTC4, RDH12, ZNF551,
SHISA7, SHROOM2, RAPGEF5, PFDN6, ARID2, C8orf34, HSD11B1, MUC17, CYCS, HADH, TRAPPC6B, MSANTD1, CYLC2, SLC19A3, MYNN, ENKUR, MASP1, SYNDIG1L, NPC2, IMMT, IPO9, SLC7A2, LOC100132146, VMA22, STMN3,
TANGO2, ZPR1, PCDHA9, ORMDL1, ZNF621, TLE1, MYOM3, MFAP4, CXADR, COL1A2, ZNF623, DZIP1, ERVFRD-1, ZNF565, ATPSCKMT, DORIP1, TP53INP1, POLR1E, RAB29, SLCO4C1, AP1G2, C22orf46P, TLR9, TRIB1, SUCLA2,
ADAM33, COX11, FBN2, MPI, TREM1, DRC9, PRDM1, FAM110A, CIMAP1D, INSM2, DBF4B, TNFRSF9, HSFY2, HSFY1, HMX2, CACNB1, TRAF3, PSCA, CALHM1, USP40, CAPN14, ANKRD33B, CARMIL1, PTPN22, DNAJB12,
FOXK1, PACSIN2, ZBTB14, PRKCI, FARP1, GRTP1, HNRNPK, PXMP4, ACP2, KLK2, PUS3, UNC5A, TNFRSF10D, STK38L, MAP3K14, CEACAM19, GBP3, ZNF614, HACD3, SLC17A5, LMAN1L, FXR1, MCU, MFF, PRRG1,
PCDH19, IGSF9B, TBC1D4, API5, RPL22, IKZF4, ZNF222, EEF1A1, BMP3, MRPS35, CCDC191, ABCB5, ZNF721, B3GALT5, C19orf12, TAF8, XPO4, LIPA, PIGV, LIPG, WBP2NL, TRIM25, NTSR1, RIDA, MICAL3,
RAB40C, CLRN1, BNIP3L, IRAK2, MLLT11, PXDNL, KREMEN2, NANOS1, GPM6B, DHRS12, SIGLEC15, LRBA, NSD2, HSPA2, ANKRD27, HMG20A, KRT73, ZNF19, ALPI, MTRF1L, SKA1, FBXW5, ENPP5, PRND, EPB41L5,
CXCL13, B4GALT5, KBTBD11, ATOSB, ALDH5A1, ZNF714, DCAF17, RPS6KB1, BAZ2A, GET1, PHKB, WDR36, EIF2S2, BTNL3, HIGD1A, ZNF480, DRC4, CERK, RSPO1, PAGR1, ENG, ICA1L, ORC3, DTNBP1, TRAM1,
IL1R1, MPPED2, TENT5B, MTA1, PRMT8, ALDH7A1, FDX1, ALCAM, SOX12, BEND2, INA, IGFL2, ZNF254, RECQL5, OPRL1, CES2, SLC2A1, CRISP1, SGO2, POLR3A, ALG6, MATN3, MOBP, NRG2, RAB40A,
FTSJ3, ZFR2, UBQLN1, INAVA, RAB40AL, DGCR2, TYR, SHANK2, GEMIN5, GNB3, MMUT, TTYH3, ZNF211, PGBDF, TFPI, TTF1, PPIL6, FKTN, MTFR1, RXFP3, HSCB, RCCD1, STAM2, CSNK1G2, GOLGA1,
KIF15, FCAR, SMARCD1, USP30, GLYAT, LINC02693, SERPIND1, SNRPE, CETN2, ZNF667, FAM162B, ZNF772, KNOP1, SUSD2, TPRG1L, ALDH1B1, TMEM263, DPYSL3, SPRR2E, CD72, CRP, RAG1, TFR2, KRTAP1-1, RBM25,
KLK11, RNF24, DNMBP, SH3BGRL2, SNX1, ABHD10, RPL37, SEMA3G, PLAT, CLMP, POU3F2, UFL1, SEMA4G, ZG16, WNT7B, PLEKHH2, MSL3, CELSR1, ZNF577, IFITM1, SLTM, FHIP2A, HAPLN1, DNAJB14, CHURC1-FNTB,
DDX43, DIS3, MRPS25, SELENOS, ERBB3, GGA3, TRPA1, PPP1R42, SLC35D4, FNTB, POLR2L, MECP2, RBL2, TMLHE, MEF2D, PXDN, RHOB, ZNF611, LARP6, CD33, QRSL1, PRKAB2, SCGB2B2, PDE4DIP, DEF8,
DNAJB3P, TOMM22, GABRP, ILDR1, ASAP2, CCT8, CAVIN3, ARSK, SNX15, ZNF800, TYSND1, POM121, CDH13, S1PR2, COL25A1, RAF1, MFHAS1, OLFM3, NKAIN2, SLC39A8, SLAMF7, PEX19, PRR11, M1AP, NEK6,
ERN2, MCHR2, HRNR, NDUFAF6, C16orf46, SLC44A2, HYPK, BDKRB2, GFRA1, ZNF853, HPGD, N4BP1, MBL2, LYSMD4, UBR5, PDSS1, NCEH1, MACROD2, ZNF416, DNPEP, PRR12, TMEM253, SMPX, PLEKHA7, ZNF761,
PRR34, FGFR3, SMC6, ARHGEF26, DIS3L2, TGFB2, FBXO27, CACYBP, IMMP2L, CDS2, PCDH7, RIMS2, GPHRB, ADAP2, CHST14, TENT4B, TMEM223, FFAR4, PLIN3, RELL1, BDNF, GPRC5A, ALDH1A3, CASP6, SLC5A7,
MYCL, GPR78, PAPLN, KIF21A, KIRREL3, IRF2BP2, EPN3, RASSF8, SLC24A1, PARVA, CRTAP, UBE2E3, MACC1, C9orf40, FLNC, TAF9B, PRAMEF14, PPP6C, DSTN, KCND2, KIAA1671, AFF4, PRAMEF1, CFLAR, SLC25A34,
NUP133, MFAP3L, CLDN1, ANKHD1, COL23A1, KCNG3, RFLNB, MCC, ROBO3, SLC29A2, FYN, RBP1, CCR3, MGP, LOC400736, GMNC, FOXP1, LINC01565, AFM, GTF2A2, ZNF229, SLC5A1, SLC6A5, LTAP1, KIF2A,
AOC2, KY, PPP1R12B, ADGRE1, NLRP4, ZNF333, OXLD1, RWDD4, NAA40, IMPACT, AGT, POLR1B, TUBB4A, PLPP6, ATP1B4, CLCF1, ZNF169, SLC22A16, ZNF44, COPE, ASF1A, PCDH8, EXOSC1, DHRS7B, ZKSCAN5,
CFAP90, POGK, ICAM1, SMIM14, PILRA, BRINP2, RBM23, DDX31, PDRG1, LMBR1, RFC1

Link: http://www.targetscan.org/cgi-bin/targetscan/vert_70/targetscan.cgi?mirg=hsa-miR-3934
